GO term: cellular response to glucocorticoid stimulus
Species: Rattus norvegicus
Database: Gene Ontology annotations
Description: Any process that results in a change in state or activity of a cell (in terms of movement, secretion, enzyme production, gene expression, etc.) as a result of a glucocorticoid stimulus. Glucocorticoids are hormonal C21 corticosteroids synthesized from cholesterol with the ability to bind with the cortisol receptor and trigger similar effects. Glucocorticoids act primarily on carbohydrate and protein metabolism, and have anti-inflammatory effects.
Identifier: GO:0071385
Parent terms: is a response to glucocorticoid; is a cellular response to corticosteroid stimulus
Child terms with annotated genes: cellular response to corticosterone stimulus (5); cellular response to cortisol stimulus (2); cellular response to cortisone stimulus (2); cellular response to dexamethasone stimulus (78)
Aspect: biological process
Evidence codes: IBA biological aspect of ancestor; IDA direct assay; IEA electronic annotation; IEP expression pattern; IMP mutant phenotype; ISO sequence orthology; ISS sequence or structural similarity

Genes annotated directly (34):
- Ugt2b1 (UDP glucuronosyltransferase 2 family, polypeptide B1): involved in, IEP PMID:10100302
- Ahr (aryl hydrocarbon receptor): involved in, IEP PMID:17690134
- Serpina3n (serpin family A member 3N): involved in, IEP PMID:11578771
- Adcyap1 (adenylate cyclase activating polypeptide 1): involved in, IEP PMID:17884294
- Hmgcs2 (3-hydroxy-3-methylglutaryl-CoA synthase 2): involved in, IEP PMID:9798904
- mt-Nd3 (NADH dehydrogenase 3, mitochondrial): involved in, IDA PMID:21368868
- Isl1 (ISL LIM homeobox 1): involved in, IEP PMID:19619559
- Myod1 (myogenic differentiation 1): acts upstream of or within, ISO
- Ugt2b15 (UDP glucuronosyltransferase family 2 member B15): involved in, IEP PMID:10100302
- Ephx1 (epoxide hydrolase 1): involved in, IEP PMID:2350182
- Hey1 (hes-related family bHLH transcription factor with YRPW motif 1): involved in, IEP PMID:20666749
- Sstr5 (somatostatin receptor 5): involved in, IEP PMID:14512709; IBA; IEA
- Acvr1 (activin A receptor type 1): involved in, IEP PMID:16150914
- Zfp36l2 (zinc finger protein 36, C3H type-like 2): involved in, IEA; ISO
- Ucn2 (urocortin 2): involved in, IEP PMID:17283244
- Sstr3 (somatostatin receptor 3): involved in, IEP PMID:14512709; IEA
- Stc1 (stanniocalcin 1): involved in, IEP PMID:18187254
- Sstr4 (somatostatin receptor 4): involved in, IEP PMID:14512709; IBA
- Anxa1 (annexin A1): involved in, IDA PMID:2936963; IBA; ISO
- RT1-Bb (RT1 class II, locus Bb): involved in, IEP PMID:12034349
- Crhr2 (corticotropin releasing hormone receptor 2): involved in, IEP PMID:21106875
- Ugt1a6a (UDP glucuronosyltransferase family 1 member A6a): involved in, IDA PMID:18039810; IBA
- Ugt1a5 (UDP glucuronosyltransferase family 1 member A5): involved in, IEP PMID:10100302; IBA
- RT1-Ba (RT1 class II, locus Ba): involved in, IEP PMID:12034349
- Ugt1a1 (UDP glucuronosyltransferase family 1 member A1): involved in, IEP PMID:10100302; IBA
- Gstp1 (glutathione S-transferase pi 1): involved in, IEP PMID:18349876
- Il17a (interleukin 17A): involved in, IMP PMID:20003332
- Etnppl (ethanolamine-phosphate phospho-lyase): acts upstream of or within, ISO
- Orm1 (orosomucoid 1): involved in, IEP PMID:10453035
- Flt3 (Fms related receptor tyrosine kinase 3): involved in, IEP PMID:18261979
- Asl (argininosuccinate lyase): involved in, IEP PMID:11097477
- Muc5ac (mucin 5AC, oligomeric mucus/gel-forming): involved in, IEP PMID:15361359
- Edn1 (endothelin 1): involved in, IEP PMID:9514952
- Sstr2 (somatostatin receptor 2): involved in, IEP PMID:14512709; IBA; IEA

Genes annotated directly: involved in, ISS; ISO (5):
Fam107a Nr3c1 Rest Zfp36 Zfp36l1

Genes annotated directly: involved in, ISO (6):
- Zfp764l1 (zinc finger protein 764 like 1)
- Hnrnpu (heterogeneous nuclear ribonucleoprotein U)
- Neurod1 (neuronal differentiation 1)
- Gsk3a (glycogen synthase kinase 3 alpha)
- Ube2l3 (ubiquitin-conjugating enzyme E2L 3)
- Gsk3b (glycogen synthase kinase 3 beta)

Genes annotated directly: involved in, IBA (4):
Ugt1a2 Ugt1a3 Ugt1a7c Ugt1a8

Further genes annotated to more specific terms (82):
- Usp8 (ubiquitin specific peptidase 8)
- Agtr1a (angiotensin II receptor, type 1a)
- Foxo3 (forkhead box O3)
- Errfi1 (ERBB receptor feedback inhibitor 1)
- Tfap4 (transcription factor AP-4)
- Atp2b1 (ATPase plasma membrane Ca2+ transporting 1)
- Axin2 (axin 2)
- Icam1 (intercellular adhesion molecule 1)
- Star (steroidogenic acute regulatory protein)
- Rpl32 (ribosomal protein L32)
- Tgfb1 (transforming growth factor, beta 1)
- Egfr (epidermal growth factor receptor)
- Nf1 (neurofibromin 1)
- Fbxo32 (F-box protein 32)
- Reln (reelin)
- Cflar (CASP8 and FADD-like apoptosis regulator)
- Igf1 (insulin-like growth factor 1)
- Serpine1 (serpin family E member 1)
- Ass1 (argininosuccinate synthase 1)
- Mir455 (microRNA 455)
- Dnmt3b (DNA methyltransferase 3 beta)
- Eln (elastin)
- Fech (ferrochelatase)
- Eif4ebp1 (eukaryotic translation initiation factor 4E binding protein 1)
- Cpe (carboxypeptidase E)
- Dspp (dentin sialophosphoprotein)
- Serpinf1 (serpin family F member 1)
- Il6 (interleukin 6)
- Ccl2 (C-C motif chemokine ligand 2)
- Nts (neurotensin)
- Bmp4 (bone morphogenetic protein 4)
- Agtr1b (angiotensin II receptor, type 1b)
- Mfn2 (mitofusin 2)
- Ddit4 (DNA-damage-inducible transcript 4)
- Pnmt (phenylethanolamine-N-methyltransferase)
- Casp9 (caspase 9)
- Mir125a (microRNA 125a)
- Ccnd2 (cyclin D2)
- Eif4e (eukaryotic translation initiation factor 4E)
- Atp5f1a (ATP synthase F1 subunit alpha)
- Jak2 (Janus kinase 2)
- Npas4 (neuronal PAS domain protein 4)
- Lmnb1 (lamin B1)
- Gjb2 (gap junction protein, beta 2)
- Cacna1g (calcium voltage-gated channel subunit alpha1 G)
- Igfals (insulin-like growth factor binding protein, acid labile subunit)
- Trim63 (tripartite motif containing 63)
- Crh (corticotropin releasing hormone)
- Mettl21c (methyltransferase 21C, AARS1 lysine)
- Gdnf (glial cell derived neurotrophic factor)
- Hmbs (hydroxymethylbilane synthase)
- Pck1 (phosphoenolpyruvate carboxykinase 1)
- Mfn1 (mitofusin 1)
- Rps6kb1 (ribosomal protein S6 kinase B1)
- Mir21 (microRNA 21)
- Smyd3 (SET and MYND domain containing 3)
- Bcl2l1 (Bcl2-like 1)
- Abcg2 (ATP binding cassette subfamily G member 2)
- Cyp1b1 (cytochrome P450, family 1, subfamily b, polypeptide 1)
- Agtr2 (angiotensin II receptor, type 2)
- Hsd3b1 (hydroxy-delta-5-steroid dehydrogenase, 3 beta- and steroid delta-isomerase 1)
- Srd5a1 (steroid 5 alpha-reductase 1)
- Mir155 (microRNA 155)
- Foxo1 (forkhead box O1)
- Bmi1 (BMI1 proto-oncogene, polycomb ring finger)
- Vegfa (vascular endothelial growth factor A)
- Aqp1 (aquaporin 1)
- Klf9 (KLF transcription factor 9)
- Ifnb1 (interferon beta 1)
- Tbx2 (T-box transcription factor 2)
- Plat (plasminogen activator, tissue type)
- Abcc2 (ATP binding cassette subfamily C member 2)
- Abcb1a (ATP binding cassette subfamily B member 1A)
- Andpro (androgen regulated protein)
- Grin2b (glutamate ionotropic receptor NMDA type subunit 2B)
- Mstn (myostatin)
- Ep300 (EP300 lysine acetyltransferase)
- Arg2 (arginase 2)
- L1cam (L1 cell adhesion molecule)
- Igf1r (insulin-like growth factor 1 receptor)
- Cbx3 (chromobox 3)
- Arg1 (arginase 1)
